Set: Myoclonic-astatic epilepsy ORPHA:1942
Species: Homo sapiens
Database: Enrichr library Orphanet Augmented 2021
Set type: genes associated with a disease
Resource: http://www.orphadata.org/

Genes (107):
PLP1, ST8SIA3, GRIA2, SYN1, RUFY3, CRB2, PTPRZ1, PRRT2, ACTL6B, PIP4K2B, C11orf87, ADGRB2, SLC6A1, PIANP, GAD2, BSN, NXPH1, GDAP1L1, CPLX2, MPRIP, MMD2, ABI2, TAGLN3, FAIM2, ADCY8,
ENO2, NLGN3, CELF3, TCEAL2, BRSK1, CACNG7, ATP2B3, PRRC2B, HPCA, KLC1, PTPN5, SCN1A, STMN4, SNCB, SORCS3, NACAD, IGLON5, APC2, PSD2, PNCK, AP2M1, TCEAL5, CHD5, KIF5A, CTNNA2,
VSTM2B, GFAP, SLITRK1, SHISA7, TSPYL4, SLC2A1, TMEM151B, DYNC1H1, NSG2, SPTAN1, STX1B, SYNPR, GRIA1, SV2A, CNTN2, TTYH1, OPCML, NAPB, ATP1B2, SCRT1, TP53BP1, AMER2, MAPK8IP3, GNG3, SYNGAP1,
ADCYAP1R1, CNTNAP1, JPH3, DNM1, SLC32A1, ADGRA1, GPM6B, DLG4, CA10, HECTD4, CLSTN1, TTBK1, CHD2, KCNC1, ELAVL3, NEXMIF, NDRG4, GRIK5, STXBP1, CLIP3, KCNJ9, CACNA1B, CLVS2, ASTN1, LRRC4B,
LY6H, GRM5, GAP43, NYAP1, NCAN, SLC8A2, KIF1B
